microRNA set: DNAJC3
Species: Homo sapiens
Database: miEAA, NPInter mature

microRNAs (11):
- hsa-miR-1205
- hsa-miR-301a-3p
- hsa-miR-301b-3p
- hsa-miR-3157-5p
- hsa-miR-4295
- hsa-miR-451a
- hsa-miR-454-3p
- hsa-miR-515-3p
- hsa-miR-519a-3p
- hsa-miR-519b-3p
- hsa-miR-519c-3p
